EPHB-mediated Forward Signaling R-HSA-3928662
Homo sapiens, Enrichr library Reactome 2022

Set type: genes taking part in a curated pathway
Resource: https://reactome.org/download-data

Genes (34):
- ACTG1 (actin gamma 1)
- ACTR2 (actin related protein 2)
- ACTR3 (actin related protein 3)
- ARHGEF28 (Rho guanine nucleotide exchange factor 28)
- ARPC1A (actin related protein 2/3 complex subunit 1A)
- ARPC1B (actin related protein 2/3 complex subunit 1B)
- ARPC2 (actin related protein 2/3 complex subunit 2)
- ARPC3 (actin related protein 2/3 complex subunit 3)
- ARPC4-TTLL3 (ARPC4-TTLL3 readthrough)
- ARPC5 (actin related protein 2/3 complex subunit 5)
- CDC42 (cell division cycle 42)
- FYN (FYN proto-oncogene, Src family tyrosine kinase)
- GPRIN1 (G protein regulated inducer of neurite outgrowth 1)
- GRIN2B (glutamate ionotropic receptor NMDA type subunit 2B)
- HRAS (HRas proto-oncogene, GTPase)
- ITSN1 (intersectin 1)
- KALRN (kalirin RhoGEF kinase)
- LIMK1 (LIM domain kinase 1)
- LIMK2 (LIM domain kinase 2)
- LYN (LYN proto-oncogene, Src family tyrosine kinase)
- PKN1 (protein kinase N1)
- POTEF (POTE ankyrin domain family member F)
- PTK2 (protein tyrosine kinase 2)
- RHOA (ras homolog family member A)
- RNASE1 (ribonuclease A family member 1, pancreatic)
- ROCK1 (Rho associated coiled-coil containing protein kinase 1)
- ROCK2 (Rho associated coiled-coil containing protein kinase 2)
- SDC2 (syndecan 2)
- SRC (SRC proto-oncogene, non-receptor tyrosine kinase)
- SYNGAP1 (synaptic Ras GTPase activating protein 1)
- TIAM1 (TIAM Rac1 associated GEF 1)
- VPS72 (vacuolar protein sorting 72 homolog)
- WASL (WASP like actin nucleation promoting factor)
- YES1 (YES proto-oncogene 1, Src family tyrosine kinase)
